Compound: PD195319
Species: Homo sapiens
Database: Probes & Drugs

Targets (5):
- CTSB (cathepsin B): biochemical pActivity 5.4
- CTSK (cathepsin K): biochemical pActivity 6.0
- CTSL (cathepsin L): inhibitor; covalent; biochemical pActivity 8.7
- CTSS (cathepsin S): biochemical pActivity 6.7
- CTSV (cathepsin V): biochemical pActivity 7.4
